GO term: mitochondrial respiratory chain complex III assembly
Species: Nakaseomyces glabratus CBS 138
Database: Gene Ontology annotations
Description: The aggregation, arrangement and bonding together of a set of components to form the cytochrome bc(1) complex (also known as ubiquinol-cytochrome c reductase), in the mitochondrial inner membrane.
Identifier: GO:0034551
Synonyms: mitochondrial cytochrome bc(1) complex assembly
Parent terms: is a respiratory chain complex III assembly; is a mitochondrial respiratory chain complex assembly
Aspect: biological process
Evidence codes: IEA electronic annotation

Genes annotated directly (1):
- CAGL0A03927g: acts upstream of or within, IEA
